GO term: motile cilium assembly
Species: Mus musculus
Database: Gene Ontology annotations
Description: The aggregation, arrangement and bonding together of a set of components to form a motile cilium.
Identifier: GO:0044458
Parent terms: is a cilium assembly
Child terms with annotated genes: sperm flagellum assembly (74)
Aspect: biological process
Evidence codes: IBA biological aspect of ancestor; IEA electronic annotation; IGI genetic interaction; IMP mutant phenotype; ISO sequence orthology; ISS sequence or structural similarity

Genes annotated directly (39):
- Ift57 (intraflagellar transport 57): acts upstream of or within, IMP (occurs in node) PMID:17027958
- Kif3a (kinesin family member 3A): acts upstream of or within, IMP (occurs in node) PMID:10330409
- Ahi1 (Abelson helper integration site 1): involved in, IBA
- Spag6l (sperm associated antigen 6-like): acts upstream of or within, IMP (occurs in ependymal cell; occurs in brain ventricle) PMID:25333478; IMP (occurs in tracheal epithelial cell; occurs in trachea epithelium) PMID:25333478; IMP (occurs in ciliated epithelial cell; occurs in middle ear) PMID:25393619
- Noto (notochord homeobox): acts upstream of or within, IGI with Foxj1 (occurs in node) PMID:22357932
- Mir449b (microRNA 449b): acts upstream of or within, IGI with Mir34b PMID:24982181; IGI with Mir34c PMID:24982181; IGI with Mir449a PMID:24982181; IGI with Mir449c PMID:24982181
- Cfap221 (cilia and flagella associated protein 221): acts upstream of or within, IMP (occurs in sperm) PMID:18039845; IGI with Spef2 (occurs in sperm) PMID:32704025 | involved in, IBA
- Dnaaf3 (dynein, axonemal assembly factor 3): involved in, ISS; IBA; IEA; ISO
- Mir449c (microRNA 449c): acts upstream of or within, IGI with Mir34b PMID:24982181; IGI with Mir34c PMID:24982181; IGI with Mir449a PMID:24982181; IGI with Mir449b PMID:24982181
- Bbof1 (basal body orientation factor 1): involved in, ISS
- Ulk4 (unc-51-like kinase 4): acts upstream of or within, IMP (occurs in respiratory tract epithelial cell; occurs in respiratory system epithelium) PMID:21746835
- Mir34b (microRNA 34b): acts upstream of or within, IGI with Mir34c PMID:24982181; IGI with Mir449a PMID:24982181; IGI with Mir449c PMID:24982181; IGI with Mir449b PMID:24982181
- Enkd1 (enkurin domain containing 1): involved in, IMP PMID:35301795
- Dnaaf1 (dynein, axonemal assembly factor 1): involved in, IEA; ISO
- Ccdc40 (coiled-coil domain containing 40): acts upstream of or within, ISO
- Rsph9 (radial spoke head 9 homolog (Chlamydomonas)): involved in, IBA
- Cc2d2a (coiled-coil and C2 domain containing 2A): acts upstream of or within, IMP (occurs in node) PMID:24947469
- Mir34c (microRNA 34c): acts upstream of or within, IGI with Mir34b PMID:24982181; IGI with Mir449a PMID:24982181; IGI with Mir449c PMID:24982181; IGI with Mir449b PMID:24982181
- Spag17 (sperm associated antigen 17): involved in, IMP PMID:32988999
- Foxj1 (forkhead box J1): acts upstream of or within, IGI with Noto (occurs in node) PMID:22357932 | involved in, IMP PMID:10873152
- Mcidas (multiciliate differentiation and DNA synthesis associated cell cycle protein): involved in, ISS; IBA; IEA; ISO
- Dnaaf11 (dynein axonemal assembly factor 11): involved in, IEA; ISO
- Mks1 (MKS transition zone complex subunit 1): acts upstream of or within, IMP (occurs in node) PMID:19776033
- Intu (inturned planar cell polarity protein): acts upstream of or within, IMP (occurs in node) PMID:25774014
- Zmynd10 (zinc finger, MYND domain containing 10): acts upstream of or within, IMP PMID:29916806 | involved in, ISS; IBA; IEA; ISO
- E2f4 (E2F transcription factor 4): involved in, ISS
- Jhy (junctional cadherin complex regulator): acts upstream of or within, IMP (occurs in ependymal cell; occurs in brain ventricle) PMID:29211732
- Dynll1 (dynein light chain LC8-type 1): acts upstream of or within, IMP (occurs in node) PMID:25294941 | involved in, IBA
- Cfap161 (cilia and flagella associated protein 161): acts upstream of or within, IMP PMID:34172766
- Cfap54 (cilia and flagella associated protein 54): acts upstream of or within, IGI with Spef2 (occurs in sperm) PMID:32704025; IGI with Cfap221 (occurs in sperm) PMID:32704025
- Cep128 (centrosomal protein 128): acts upstream of or within, ISO PMID:35296684
- Akap4 (A kinase anchor protein 4): acts upstream of or within, IMP (occurs in sperm) PMID:15385410
- Spef2 (sperm flagellar 2): acts upstream of or within, IGI with Cfap54 (occurs in sperm) PMID:32704025
- Spata6 (spermatogenesis associated 6): involved in, IMP PMID:25605924; IBA
- Cfap43 (cilia and flagella associated protein 43): acts upstream of or within, IMP (occurs in ependymal cell; occurs in lateral ventricle) PMID:31004071; IMP (occurs in tracheal epithelial cell; occurs in trachea) PMID:31004071
- Mir449a (microRNA 449a): acts upstream of or within, IGI with Mir34b PMID:24982181; IGI with Mir34c PMID:24982181; IGI with Mir449c PMID:24982181; IGI with Mir449b PMID:24982181
- Ccdc39 (coiled-coil domain containing 39): acts upstream of or within, ISO
- Cpap (centrosome assembly and centriole elongation protein): acts upstream of or within, IMP PMID:24706806
- Atmin (ATM interactor): acts upstream of or within, IMP (occurs in node) PMID:25294941

Further genes annotated to more specific terms (68):
- Armc12 (armadillo repeat containing 12)
- Armc2 (armadillo repeat containing 2)
- Bbs2 (Bardet-Biedl syndrome 2)
- Bbs4 (Bardet-Biedl syndrome 4)
- Cabcoco1 (ciliary associated calcium binding coiled-coil 1)
- Ccdc146 (coiled-coil domain containing 146)
- Ccdc159 (coiled-coil domain containing 159)
- Ccdc181 (coiled-coil domain containing 181)
- Ccdc183 (coiled-coil domain containing 183)
- Ccdc188 (coiled-coil domain containing 188)
- Ccdc38 (coiled-coil domain containing 38)
- Cep131 (centrosomal protein 131)
- Cep70 (centrosomal protein 70)
- Cep78 (centrosomal protein 78)
- Cfap119 (cilia and flagella associated protein 119)
- Cfap157 (cilia and flagella associated protein 157)
- Cfap20 (cilia and flagella associated protein 20)
- Cfap206 (cilia and flagella associated protein 206)
- Cfap44 (cilia and flagella associated protein 44)
- Cfap47 (cilia and flagella associated protein 47)
- Cfap53 (cilia and flagella associated protein 53)
- Cfap57 (cilia and flagella associated protein 57)
- Cfap58 (cilia and flagella associated protein 58)
- Cfap61 (cilia and flagella associated protein 61)
- Cfap65 (cilia and flagella associated protein 65)
- Cfap69 (cilia and flagella associated protein 69)
- Cfap70 (cilia and flagella associated protein 70)
- Cfap97d1 (CFAP97 domain containing 1)
- Dnah1 (dynein, axonemal, heavy chain 1)
- Dnah12 (dynein, axonemal, heavy chain 12)
- Dnah3 (dynein, axonemal, heavy chain 3)
- Dnah7a (dynein, axonemal, heavy chain 7A)
- Dnah7b (dynein, axonemal, heavy chain 7B)
- Dnah7c (dynein, axonemal, heavy chain 7C)
- Dnali1 (dynein, axonemal, light intermediate polypeptide 1)
- Dnhd1 (dynein heavy chain domain 1)
- Drc1 (dynein regulatory complex subunit 1)
- Drc7 (dynein regulatory complex subunit 7)
- Dzip1 (DAZ interacting protein 1)
- Fsip2 (fibrous sheath-interacting protein 2)
- Gk2 (glycerol kinase 2)
- Ift81 (intraflagellar transport 81)
- Ift88 (intraflagellar transport 88)
- Iqcg (IQ motif containing G)
- Iqcn (IQ motif containing N)
- Klc3 (kinesin light chain 3)
- Lrrc46 (leucine rich repeat containing 46)
- Meig1 (meiosis expressed gene 1)
- Misfa (mitochondrial sheath formation associated)
- Mns1 (meiosis-specific nuclear structural protein 1)
- Mycbpap (MYCBP associated protein)
- Neurl1a (neuralized E3 ubiquitin protein ligase 1A)
- Nsun7 (NOL1/NOP2/Sun domain family, member 7)
- Pdcl2 (phosducin-like 2)
- Pfn4 (profilin family, member 4)
- Pla2g3 (phospholipase A2, group III)
- Poc1b (POC1 centriolar protein B)
- Rsph6a (radial spoke head 6 homolog A (Chlamydomonas))
- Spag16 (sperm associated antigen 16)
- Tbc1d21 (TBC1 domain family, member 21)
- Tpgs1 (tubulin polyglutamylase complex subunit 1)
- Ttc12 (tetratricopeptide repeat domain 12)
- Ttll1 (tubulin tyrosine ligase-like 1)
- Ttll5 (tubulin tyrosine ligase-like family, member 5)
- Ube2b (ubiquitin-conjugating enzyme E2B)
- Vdac3 (voltage-dependent anion channel 3)
- Yif1b (Yip1 interacting factor homolog B (S. cerevisiae))
- Zmynd12 (zinc finger, MYND domain containing 12)
